# Fc receptor signaling pathway

Organism: Homo sapiens
Source: Gene Ontology annotations
Aspect: biological process
Evidence codes: IDA direct assay; IEA electronic annotation

The series of molecular signals initiated by the binding of the Fc portion of an immunoglobulin to an Fc receptor on the surface of a target cell, and ending with the regulation of a downstream cellular process, e.g. transcription. The Fc portion of an immunoglobulin is its C-terminal constant region.

Genes annotated directly (6):
- FCGR1BP (Fc gamma receptor Ib, pseudogene): involved in, IEA
- FCAR (Fc alpha receptor): involved in, IDA PMID:25339672
- KIT (KIT proto-oncogene, receptor tyrosine kinase): involved in, IDA PMID:20100931; IEA
- FCMR (Fc mu receptor): involved in, IEA
- PIGR (polymeric immunoglobulin receptor): involved in, IDA PMID:22022593
- CD200R1 (CD200 receptor 1): involved in, IEA

Further genes annotated to more specific terms (51):
ABL1, BTK, CD247, CD33, FCER1A, FCER1G, FCER2, FCGR1A, FCGR2A, FCGR2B, FCGR2C, FCGR3A, FCGR3B, FER, FGR, FYN, HCK, IFNG, IKBKB, LCK, LILRA4, LIMK1, LYN, MAP2K4, MAP2K7,
MAP3K1, MAP3K7, MAPK10, MAPK8, MAPK9, MYO1G, NOS2, NR4A3, PAK1, PLA2G6, PLCG1, PLCG2, PLD2, PLPP4, PRKCD, PRKCE, PRKCQ, PTK2, SOS1, SRC, SYK, TRAF6, VAV1, VAV2, VAV3,
YES1

Identifier: GO:0038093
Synonyms: Fc receptor signalling pathway
Parent terms: is a immune response-regulating cell surface receptor signaling pathway
Child terms with annotated genes: Fc-gamma receptor signaling pathway (34); Fc-epsilon receptor signaling pathway (25)
